Organism: Homo sapiens
Source: Enrichr library lncHUB lncRNA Co-Expression
Set type: genes whose expression correlates most with the named gene across public RNA-seq samples
Resource: https://amp.pharm.mssm.edu/lnchub/

Genes (100):
A1BG A1CF AADAC ABCA6 ABCB4 ABCG5 ABCG8 AGXT AHSG AKR1C4 AKR1C8 ALB AMBP ANGPTL3 APOA1 APOA2 APOB APOC1 APOC2 APOC3 APOC4-APOC2 APOH APOM AQP9 ARG1
ASGR1 C2 C4BPB C8G CCL16 CFHR1 CFHR2 CHST13 COX7B2 CPB2 CPN1 CPN2 CYP7A1 DCAF8L2 DDX53 EPHX1 F10 F12 F13B F2 F7 FAM133A FETUB FUOM GALK1
GC GLYCTK GOLT1A GSTA5 HCN3 HJV ITIH1 ITIH3 ITIH4 KNG1 MASP2 MAT1A MLXIPL MST1 MTTP NPB NR1I3 OSGIN1 PAQR9 PCYT2 PIPOX PKLR PLA2G12B PLG PON1
POR PPP4R3C PRAP1 PROC RBP4 REEP6 RGN SERPINA10 SERPINA4 SERPINC1 SERPIND1 SLC25A13 SLC2A2 SLC30A10 SLC38A3 SMLR1 SSX1 SULT2A1 TF TFR2 THPO UGT2B4 VTN XYLB ZNF511-PRAP1

Gene list: LINC02476
